GO term: regulation of miRNA-mediated gene silencing
Species: Gallus gallus
Database: Gene Ontology annotations
Description: A process that modulates the rate, frequency, or extent of the downregulation of gene expression through the action of microRNAs (miRNAs).
Identifier: GO:0060964
Synonyms: regulation of gene silencing by microRNA; regulation of gene silencing by miRNA
Parent terms: is a regulation of post-transcriptional gene silencing by regulatory ncRNA
Regulates: regulates miRNA-mediated post-transcriptional gene silencing
Child terms with annotated genes: negative regulation of miRNA-mediated gene silencing (7); positive regulation of miRNA-mediated gene silencing (7)
Aspect: biological process
Evidence codes: IEA electronic annotation

Genes annotated directly (1):
- MAEL (maelstrom spermatogenic transposon silencer): involved in, IEA

Further genes annotated to more specific terms (13):
- DND1 (DND microRNA-mediated repression inhibitor 1)
- DGCR8 (DGCR8, microprocessor complex subunit)
- ELOB (elongin B)
- LIN28A (lin-28 homolog A)
- A0A8V0ZRA9
- PAPD4 (poly(A) RNA polymerase D4, non-canonical)
- FXR1 (FMR1 autosomal homolog 1)
- PUM2 (pumilio RNA binding family member 2)
- FMR1 (Fragile X messenger ribonucleoprotein 1)
- STAT3 (signal transducer and activator of transcription 3)
- BCDIN3D (BCDIN3 domain containing RNA methyltransferase)
- PUM1 (pumilio RNA binding family member 1)
- BMP4 (bone morphogenetic protein 4)
